small ribosomal subunit rRNA binding
Saccharomyces cerevisiae S288C, Gene Ontology annotations

Binding to small ribosomal subunit RNA (SSU rRNA), a constituent of the small ribosomal subunit. In S. cerevisiae, this is the 18S rRNA.

Identifier: GO:0070181
Synonyms: 18S rRNA binding; SSU rRNA binding
Parent terms: is a rRNA binding
Aspect: molecular function
Evidence codes: IBA biological aspect of ancestor; IDA direct assay; IMP mutant phenotype; IPI physical interaction

Genes annotated directly (13):
- RPS13 (40S ribosomal protein uS15 RPS13): enables, IDA PMID:2517480
- RPS2 (40S ribosomal protein uS5 RPS2): enables, IDA PMID:2517480
- SNR45 (ncRNA): enables, IDA PMID:28542199
- RSM18 (mitochondrial 37S ribosomal protein bS18m RSM18): enables, IBA
- NEW1 (New1p): enables, IDA PMID:41607283
- SNR4 (ncRNA): enables, IDA PMID:28542199
- SDO1 (guanine nucleotide exchange factor SDO1): enables, IDA PMID:19350533
- UTP23 (rRNA-binding ribosome biosynthesis protein UTP23): enables, IDA PMID:24152547; IMP PMID:24152547; IBA
- MRP17 (mitochondrial 37S ribosomal protein bS6m MRP17): enables, IBA
- FUN12 (translation initiation factor eIF5B): enables, IDA PMID:19029250
- NOB1 (rRNA-binding endoribonuclease): enables, IDA PMID:19706509
- HEL2 (E3 ubiquitin-protein ligase HEL2): enables, IDA PMID:30718516
- RPS14B (40S ribosomal protein uS11 RPS14B): enables, IDA PMID:9858605

Complexes and other annotated entities (1):
- RCL1-BMS1 40S ribosomal subunit maturation complex: enables, IPI PMID:25064857
